Organism: Homo sapiens
Source: HGNC gene groups

Members (12):
SLCO1B1, SLCO1B3, SLCO2A1, SLCO3A1, SLCO6A1, SLCO1B7, SLCO1A2, SLCO2B1, SLCO4A1, SLCO1C1, SLCO4C1, SLCO5A1

Gene group: Solute carrier organic anion transporter family (SLCO)
References: PMID:23506880.
Identifier: HGNC group 2216
Parent terms: subgroup of Solute carrier families (SLC)
